Gene list: 8505C
Species: Homo sapiens
Database: Harmonizome dataset COSMIC Cell Line Gene Mutation Profiles
Description: Established from undifferentiated thyroid carcinomas of a 78 year old female patient. (BRENDA Tissue and Enzyme Source Ontology, BTO_0005550)
Set type: cell line
Association: gene-cell line associations by mutation of gene in cell line
Measurement: gene mutation by data aggregation

Genes (467):
ABCA7, ABCB5, ABCD2, ABTB3, ADAMTS15, ADAMTS20, ADAMTS9, ADAMTSL2, ADCY10, ADGRD1, ADGRL3, ADGRL4, AFF1, AGBL2, AGBL4, AJAP1, AKAP4, ALKBH6, AMER3, ANAPC13, ANKMY1, ANKRD20A4P, ANKRD36, ANKRD52, AP1B1,
AP2A1, AP3D1, APBA3, APC, ARHGAP30, ARHGAP32, ARHGAP45, ARHGEF10L, ARHGEF26, ARHGEF35, ARID3C, ARID4A, ARID5B, ARPC3, ATF6B, ATP10B, ATP5MGL, BBS1, BCAN, BCL11B, BCLAF1, BLTP2, BMP15, BRAF, BRPF3,
BRWD1, BSN, BST1, C2CD3, CA3, CA7, CACNA1A, CACNB2, CAMK1G, CAND2, CASR, CASS4, CBLB, CCDC106, CCDC144A, CCDC158, CCDC71, CCDC78, CCDC86, CCHCR1, CCIN, CCS, CD163L1, CDKN1A, CEP128,
CEP192, CEP295, CFAP45, CFAP46, CFAP73, CHD1L, CHD9, CHRNA3, CLDN19, CLEC12A, CLEC4G, CLU, CMKLR1, CNOT3, COL14A1, COL16A1, COL20A1, COL3A1, COL4A3, COL6A3, COL9A1, COX15, CPSF1, CTC1, CTSH,
CUBN, CUL3, CYB5R4, CYP26C1, CYP2F1, DAPK1, DBR1, DCBLD2, DCDC1, DDR1, DDX12P, DEFB129, DENND2A, DENND3, DES, DHRS4L2, DHX33, DLG2, DNAH11, DNAJC25, DOLK, DOP1A, DPF2, DPP7, DPY19L2,
DST, DTNA, DUOX1, DUOXA1, EBNA1BP2, EHD2, EIF3G, ELAPOR2, ELOVL1, ENDOU, ENTPD7, EPB41L1, EPHX3, EPN1, EPN2, EPPK1, ERBB3, ESPN, ETV7, F8, FAM47C, FAM78A, FAT1, FAT3, FBN3,
FBXO7, FBXW9, FCRL5, FMN1, FNDC3B, FOXD4L1, FRMPD1, FURIN, FZD10, FZD7, GAB4, GABRR2, GALNT7, GOLGA8H, GPC3, GRB14, GRM4, H3C1, HCN2, HDGFL1, HEATR1, HEG1, HELB, HELZ2, HERC1,
HIVEP3, HOXC8, HRG, HS1BP3, HSF4, HSPD1, HYDIN, IFNA21, IGSF3, IQCN, IRF6, IRX1, IRX2, ITGA5, ITGA6, ITGB4, JCAD, JMJD8, KBTBD12, KCNC3, KCTD10, KEL, KIAA1671, KIAA1958, KIF16B,
KIF21B, KIF27, KIF2C, KIR2DL1, KLHDC7A, KLHL17, KMT2C, KNG1, KRT13, KRT5, KRTAP10-6, KYAT1, LAMA5, LCA5, LCN10, LDB3, LGALS4, LGSN, LHB, LINGO2, LNPK, LRBA, LRP1B, MAN1A1, MAN1B1,
MAP10, MAP3K10, MAST4, MBD3L2, MDN1, MED13L, MEGF8, METTL21C, MFN2, MGA, MGLL, MGST1, MIER1, MLF1, MMS22L, MPRIP, MRPS12, MST1, MTUS2, MUC16, MUC17, MUC19, MUC20, MUC21, MUC4,
MUC5AC, MUC5B, MYBPC1, MYH7B, MYO18B, MYOM3, NAALADL1, NAALADL2, NCOA6, NDUFAF1, NDUFS4, NEB, NEFH, NEFM, NEK10, NELFCD, NF2, NFATC1, NPFFR2, NRXN1, NUP210, NUTM2D, NXN, OR10G6, OR2G2,
OR52K1, OR6T1, OSGIN2, OTOA, OTOG, PARVA, PATL1, PCDHA12, PCDHA6, PCLO, PDE3A, PDGFRB, PDIA2, PDXDC2P-NPIPB14P, PDYN, PDZD2, PEAK1, PHF7, PHTF2, PIF1, PKD1, PKHD1L1, PKP1, PLEKHH1, PLEKHH2,
PNISR, PODN, POLI, POLR1E, POM121C, POT1, POTEF, PPARGC1A, PPFIA2, PPFIA3, PRAMEF11, PRB2, PRKACA, PROM2, PROX2, PRPF38A, PSMC4, PSMD1, PSME4, PSTPIP1, PTK6, PTPRB, PTPRS, PTPRT, PTRH1,
PXDNL, PYROXD1, QTRT2, R3HDML, RAB11A, RAB11FIP3, RALGPS2, RAPH1, RASGRF1, RASGRF2, RASGRP3, RB1CC1, RBL1, REEP6, REPIN1, RETSAT, RFC4, RIPOR3, ROBO2, RP1, RRP1, RTKN, RTN4R, RUBCN, SAMD3,
SASH1, SATL1, SCN4A, SCO1, SEC16B, SENP5, SETD4, SGSH, SHF, SIGLEC11, SIK1, SIM1, SIRT5, SLC17A9, SLC1A1, SLC26A10P, SLC2A4, SLC34A1, SLC3A1, SLC44A3, SLC66A1, SLC6A11, SLC9A9, SLCO2A1, SMARCA4,
SNCAIP, SNRPA, SNX7, SNX9, SPARC, SPATA31D1, SPATA31D4, SPATA31F1, SPC25, SPOCK1, SPSB2, SSX2IP, STEAP4, STK11, STX3, SULT1C4, SYNM, SYT17, TAB3, TAS2R14, TBC1D22A, TBR1, TCF25, TECPR2, TECTA,
TERB1, THADA, THBS2, THUMPD3, TINAG, TMC5, TMED4, TMEM119, TMEM201, TMEM59L, TMPRSS15, TMPRSS7, TNC, TNK2, TNS1, TNXB, TP53, TPTE2, TRA2A, TRIM5, TRIP13, TRMT1, TRMT13, TRPM1, TSC1,
TSC2, TSGA10, TSGA13, TSHZ3, TSPAN12, TTC16, TTC38, UBR5, UGT1A7, UNC93B6, UROC1, USP49, UVSSA, VCPKMT, VIPR2, VPS26C, VPS50, VWA5B1, WAPL, WARS2, WDR7, WNK2, WWC1, XRCC5, XRN2,
ZBED4, ZBTB47, ZMYND12, ZNF141, ZNF157, ZNF462, ZNF485, ZNF518B, ZNF618, ZNF654, ZNF687, ZNF770, ZNF813, ZNF85, ZSCAN18, ZSCAN5B, ZSWIM1
